Contralateral breast cancer
Homo sapiens, Enrichr library DisGeNET

Set type: genes associated with a disease
Resource: https://www.disgenet.org

Genes (13):
ATM, BRCA1, BRCA2, CHEK2, ERBB2, ESR1, FANCC, FGFR2, PALB2, PGR, RAD50, TMEM135, XCL1
